Organism: Homo sapiens
Source: DisGeNET, curated associations
Class: Disease or Syndrome

Associated genes (4):
- TFAP2A (transcription factor AP-2 alpha): score 0.80; CTD, GENOMICS_ENGLAND, ORPHANET, UNIPROT; 4 papers
- EYA1 (EYA transcriptional coactivator and phosphatase 1): score 0.31; CTD; 1 papers
- SIX1 (SIX homeobox 1): score 0.30; CTD; 0 papers
- SIX5 (SIX homeobox 5): score 0.30; CTD; 0 papers

Disease: Branchio-Oculo-Facial Syndrome
UMLS: C0376524
